Gene set: GOBP_CARDIAC_ENDOTHELIAL_CELL_DIFFERENTIATION
Species: Homo sapiens
Database: MSigDB 2026.2.Hs, GO biological process
Description: cardiac endothelial cell differentiation
Exact source: GO:0003348

Members (6):
ACVR1 NOTCH1 NRG1 SMAD4 SOX17 SOX18
